enlarged salivary gland
Mus musculus, Mouse Genome Informatics, Mammalian Phenotype annotations of single-gene genotypes

increased size of the saliva-secreting glands of the oral cavity

Identifier: MP:0009516
Synonyms: increased salivary gland size
Parent terms: is a abnormal salivary gland morphology

Genes whose perturbation gives this phenotype (4):
- Cyp19a1 (cytochrome P450, family 19, subfamily a, polypeptide 1): Cyp19a1<tm1Esi>/Cyp19a1<tm1Esi> PMID:15314222
- Pgbd5 (piggyBac transposable element derived 5): Pgbd5<em1(IMPC)Tcp>/Pgbd5<em1(IMPC)Tcp>
- Phrf1 (PHD and ring finger domains 1): Phrf1<em1(IMPC)Tcp>/Phrf1<em1(IMPC)Tcp>
- Polb (polymerase (DNA directed), beta): Polb<tm1.1Jbsw>/Polb<tm1.1Jbsw> PMID:24388753; Polb<tm1.1Jbsw>/Polb<+> PMID:24388753
